Organism: Candida albicans SC5314
Source: Gene Ontology annotations
Aspect: cellular component
Further genes annotated only to more specific terms: 550
Evidence codes: IBA biological aspect of ancestor; IDA direct assay; IEA electronic annotation

Genes annotated directly (1):
- BEM3 (Bem3p): located in, IDA PMID:23943876

Genes annotated directly: located in, IEA (5):
- PMT1 (dolichyl-phosphate-mannose-protein mannosyltransferase)
- PMT2 (dolichyl-phosphate-mannose-protein mannosyltransferase)
- CDC42 (Rho family GTPase)
- PMT4 (dolichyl-phosphate-mannose-protein mannosyltransferase)
- YKT6 (palmitoyltransferase)

Genes annotated directly: is active in, IBA (24):
- CAALFM_C302010CA (uncharacterized protein)
- CAALFM_C504150CA (uncharacterized protein)
- SSO2 (syntaxin)
- ECS2
- DAP1 (Dap1p)
- CAALFM_CR05130CA (uncharacterized protein)
- CAALFM_C103750WA (uncharacterized protein)
- CAALFM_C300940WA (ubiquitin-protein ligase)
- CAALFM_C604470CA (ubiquitin-protein ligase)
- CAALFM_C600240CA (uncharacterized protein)
- SYN8 (syntaxin)
- YPT53 (Rab family GTPase)
- CAALFM_CR06520CA (Rab family GTPase)
- VPH2 (Vph2p)
- PEP12 (SNAP receptor)
- CAALFM_CR10800CA (uncharacterized protein)
- VAM3 (SNAP receptor)
- YPT52 (Rab family GTPase)
- ALG2 (GDP-Man:Man(1)GlcNAc(2)-PP-dolichol alpha-1,3-mannosyltransferase)
- YPT1 (Rab family GTPase)
- TLG2 (Tlg2p)
- CAALFM_C100660CA (t-SNARE syntaxin)
- VPS21 (Rab family GTPase)
- CAALFM_C601300WA (putative acyltransferase)

GO term: endomembrane system
A collection of membranous structures involved in transport within the cell. The main components of the endomembrane system are endoplasmic reticulum, Golgi bodies, vesicles, cell membrane and nuclear envelope. Members of the endomembrane system pass materials through each other or though the use of vesicles.
Identifier: GO:0012505
Parent terms: is a cellular anatomical structure
Child terms with annotated genes: nuclear envelope (62); endosome (92); endoplasmic reticulum (302); Golgi apparatus (169); clathrin-coated pit (5); transport vesicle (26); retromer complex (6); spitzenkorper (6); nuclear outer membrane-endoplasmic reticulum membrane network (151)
